# arginyl-tRNA aminoacylation

Organism: Mus musculus
Source: Gene Ontology annotations
Aspect: biological process
Evidence codes: IDA direct assay; IEA electronic annotation; ISO sequence orthology

The process of coupling arginine to arginyl-tRNA, catalyzed by arginyl-tRNA synthetase. The arginyl-tRNA synthetase is a class-I synthetase. The activated amino acid is transferred to the 2'-OH group of an alanine accetping tRNA. The 2'-O-aminoacyl-tRNA will ultimately migrate to the 3' position via transesterification.

Genes annotated directly (3):
- Dalrd3 (DALR anticodon binding domain containing 3): involved in, IEA
- Rars1 (arginyl-tRNA synthetase 1): involved in, IDA PMID:12060739; IEA; ISO
- Rars2 (arginyl-tRNA synthetase 2, mitochondrial): involved in, IEA

Identifier: GO:0006420
Parent terms: is a tRNA aminoacylation for protein translation
